Organism: Mus musculus
Source: Rat Genome Database disease ontology annotations
Evidence codes: IAGP association of genotype and phenotype; ISO sequence orthology

Genes annotated directly (1):
- Wdr62 (WD repeat domain 62): IAGP from MouseDO; ISO from CTD; ISO from OMIM; 4 more

Disease: primary autosomal recessive microcephaly 2 with or without cortical malformations
A primary autosomal recessive microcephaly that has material basis in homozygous or compound heterozygous mutation in the WDR62 gene on chromosome 19q13.
Identifier: DOID:0070293
Synonyms: MCPH2; primary autosomal recessive microcephaly 2; primary microcephaly 2 with or without cortical malformations; primary microcephaly type 2
Parent terms: is a autosomal recessive primary microcephaly
